Compounds and their targets, Probes & Drugs
Organism: Homo sapiens
Each line gives the genes, then the name.

NR1H4 (agonist, partial agonist; biochemical pActivity 9.3; cellular pActivity 7.5; drug target) -> Nidufexor
NR1H4 (agonist; biochemical pActivity 6.03; cellular pActivity 6.03); PPARD (agonist; biochemical pActivity 5.82; cellular pActivity 5.82) -> CAY10771
NR1H4 (agonist; biochemical pActivity 6.32; cellular pActivity 7.56; drug target) -> PX-102
NR1H4 (agonist; biochemical pActivity 7.28; cellular pActivity 6.87); CYP2C8 (biochemical pActivity 5.38); FXR2 (cellular pActivity 6.72) -> BMS-986318
NR1H4 (agonist; biochemical pActivity 7.52); GPBAR1 (agonist; biochemical pActivity 6.2; cellular pActivity 6.17) -> INT-767
NR1H4 (agonist; biochemical pActivity 8.3; cellular pActivity 7.75) -> HPG1860
NR1H4 (antagonist; biochemical pActivity 6.24; cellular pActivity 6.24) -> compound 3f [Festa et al., 2019]
NR1H4 (antagonist; biochemical pActivity 8.12; cellular pActivity 6.33) -> DY268
NR1H4 (binding agent; biochemical pActivity 4.67) -> FXR DUBTAC D11
NR1H4 (biochemical pActivity 4.08); COL1A1 (cellular pActivity 5.09) -> FXR agonist 3
NR1H4 (biochemical pActivity 4.89); GPBAR1 (biochemical pActivity 5.17) -> ursodeoxycholic acid
NR1H4 (biochemical pActivity 5.08; cellular pActivity 5.03) -> PD218180
NR1H4 (biochemical pActivity 5.26; cellular pActivity 5.26) -> EDP-305
NR1H4 (biochemical pActivity 5.26; cellular pActivity 5.26) -> CDCA
NR1H4 (biochemical pActivity 5.3) -> FXR antagonist 2 (hydrochloride)
NR1H4 (biochemical pActivity 5.48; cellular pActivity 4.93) -> PD218333
NR1H4 (biochemical pActivity 5.52); ABCB11 (binding agent; biochemical pActivity 5.15; cellular pActivity 5.16); GPBAR1 (cellular pActivity 5.41) -> glycochenodeoxycholic acid
NR1H4 (biochemical pActivity 5.89; cellular pActivity 4.97) -> PD218919
NR1H4 (biochemical pActivity 5.92; cellular pActivity 5.7); GPBAR1 (cellular pActivity 6.18) -> BAR502
NR1H4 (biochemical pActivity 5.96; cellular pActivity 5.52) -> F44-A13
NR1H4 (biochemical pActivity 5.98; cellular pActivity 5.98) -> FXR agonist 4
NR1H4 (biochemical pActivity 6.26); GPBAR1 (biochemical pActivity 5.5) -> CHOLIC ACID
NR1H4 (biochemical pActivity 6.88; cellular pActivity 7.56) -> PMID30259754-Compound-Px-102
NR1H4 (biochemical pActivity 7.17) -> GW 4064
NR1H4 (biochemical pActivity 7.1; cellular pActivity 7.33); FXR2 (cellular pActivity 9.12) -> Px-104
NR1H4 (biochemical pActivity 7.28; cellular pActivity 6.88); HSD17B13 (biochemical pActivity 6.57); FABP1 (biochemical pActivity 5.07) -> FXR/HSD17B13 modulator 1
NR1H4 (biochemical pActivity 7.92; cellular pActivity 7.87) -> PX 20350
NR1H4 (biochemical pActivity 8.22) -> PMID29649907-Compound-19
NR1H4 (biochemical pActivity 8.22) -> PMID29649907-Compound-20
NR1H4 (biochemical pActivity 8.86; cellular pActivity 8.81) -> HEC96719
NR1H4 (biochemical pActivity 8.92); SLC10A2 (inhibitor, modulator; biochemical pActivity 8.92; drug target) -> ELOBIXIBAT
NR1H4 (biochemical pActivity 9.8); SLC10A2 (inhibitor; biochemical pActivity 9.8; drug target) -> ODEVIXIBAT
NR1H4 (cellular pActivity 4.47) -> Alisol A 24-acetate
NR1H4 (cellular pActivity 4.6) -> Alisol F 24-acetate
NR1H4 (cellular pActivity 4.62) -> Alisol G
NR1H4 (cellular pActivity 4.82) -> Alisol F
NR1H4 (cellular pActivity 4.89) -> β-FXR antagonist 1
NR1H4 (cellular pActivity 5.05) -> PD124968
NR1H4 (cellular pActivity 5.35) -> NDB
NR1H4 (cellular pActivity 5.37) -> V023-9340
